Disease: liver cancer
Species: Rattus norvegicus
Database: Rat Genome Database disease ontology annotations
Description: A hepatobiliary system cancer that is located in the liver.
Identifier: DOID:3571
Synonyms: ca liver - primary; cancer of liver; hepatic cancer; malignant hepato-biliary neoplasm; malignant neoplasm of liver; malignant neoplasm of liver, not specified as primary or secondary
Parent terms: is a hepatobiliary system cancer; is a endocrine gland cancer; is a Liver Neoplasms
Child terms with annotated genes: liver carcinoma (5227); hepatoblastoma (48); Liver Metastasis (49)
Further genes annotated only to more specific terms: 5226
Evidence codes: IDA direct assay; IEP expression pattern; IMP mutant phenotype; ISO sequence orthology

Genes annotated directly (29):
- Acot12 (acyl-CoA thioesterase 12): IDA PMID:2566591
- Gpt2 (glutamic--pyruvic transaminase 2): treatment, ISO PMID:22922605
- Slco2b1 (solute carrier organic anion transporter family, member 2b1): disease progression, ISO PMID:21625523
- Abca1 (ATP binding cassette subfamily A member 1): severity, ISO PMID:30580964
- Setd2 (SET domain containing 2, histone lysine methyltransferase): ISO PMID:26172293
- Jak2 (Janus kinase 2): severity, IEP PMID:27788478; IMP PMID:27788478
- Hras (HRas proto-oncogene, GTPase): ISO PMID:9142214
- Ccnd2 (cyclin D2): disease progression, ISO PMID:30308939
- Pik3ca (phosphatidylinositol-4,5-bisphosphate 3-kinase, catalytic subunit alpha): susceptibility, ISO PMID:20583210
- Ikbkg (inhibitor of nuclear factor kappa B kinase regulatory subunit gamma): ISO PMID:27367027
- Ces1d (carboxylesterase 1D): treatment, IEP PMID:27523631
- Ccnd1 (cyclin D1): disease progression, IEP PMID:11797828
- Mapk14 (mitogen activated protein kinase 14): exacerbates, ISO PMID:17468757
- Il10 (interleukin 10): ISO PMID:30610790
- Pcna (proliferating cell nuclear antigen): disease progression, IEP PMID:11797828
- Gpt (glutamic--pyruvic transaminase): treatment, ISO PMID:22922605
- Abcb11 (ATP binding cassette subfamily B member 11): ISO PMID:29651702
- Xrcc1 (X-ray repair cross complementing 1): severity, ISO PMID:30088263
- Jag1 (jagged canonical Notch ligand 1): treatment, ISO PMID:25311838
- Fgfr2 (fibroblast growth factor receptor 2): ISO from ClinVar PMID:10067911
- Krt18 (keratin 18): severity, ISO PMID:27689336
- Slco1a4 (solute carrier organic anion transporter family, member 1a4): ISO PMID:25319454
- Chuk (component of inhibitor of nuclear factor kappa B kinase complex): ISO PMID:27367027
- Atm (ATM serine/threonine kinase): ameliorates, ISO PMID:19919837
- Slco1b2 (solute carrier organic anion transporter family member 1B2): ISO PMID:25319454 | disease progression, ISO PMID:21625523
- Aldh2 (aldehyde dehydrogenase 2 family member): ISO PMID:26150517
- Ccne1 (cyclin E1): disease progression, IEP PMID:11797828
- Cdh1 (cadherin 1): ISO PMID:25319454
- Ikbkb (inhibitor of nuclear factor kappa B kinase subunit beta): ISO PMID:27367027
